Disease: X-linked nonsyndromic deafness
Species: Homo sapiens
Database: Alliance of Genome Resources disease annotations
Description: A nonsyndromic deafness characterized by an X-linked inheritance mode.
Identifier: DOID:0050566
Synonyms: X-linked deafness
Parent terms: is a nonsyndromic deafness; is a X-linked monogenic disease; is a sensorineural hearing loss
Child terms with annotated genes: X-linked deafness 4 (1); X-linked deafness 2 (1); X-linked deafness 7 (1); X-linked deafness 1 (2); X-linked deafness 6 (1); X-linked deafness 5 (1)
Evidence codes: IEA electronic annotation

Associated genes (2):
- PRPSAP2 (phosphoribosyl pyrophosphate synthetase associated protein 2): implicated via orthology, IEA based on PRS1 (Sce)
- PRPSAP1 (phosphoribosyl pyrophosphate synthetase associated protein 1): implicated via orthology, IEA based on PRS1 (Sce)

Further genes annotated to more specific terms (7):
SMPX, PRPS1, POU3F4, COL4A6, GPRASP2, PRPS1L1, AIFM1
